NDUFA10
Homo sapiens, miEAA, miRTarBase mature

microRNAs (13):
hsa-let-7b-5p hsa-miR-1226-3p hsa-miR-3130-3p hsa-miR-383-3p hsa-miR-3909 hsa-miR-4468 hsa-miR-4793-3p hsa-miR-615-3p hsa-miR-634 hsa-miR-6501-3p hsa-miR-6780a-3p hsa-miR-6852-3p hsa-miR-767-5p
